# lymphoid progenitor cell differentiation

Organism: Danio rerio
Source: FishEnrichr library Phenotype GeneRIF
Set type: genes linked to the term through PubMed papers that mention both

Genes (10):
cd79a, zfpm1, dpy30, gfi1b, ak2, ptenb, kmt2a, ndrg1b, fam49a, gfi1aa
